Organism: Homo sapiens
Source: Harmonizome dataset GO Biological Process Annotations 2015
Set type: biological process

Genes (49):
HERC1, GRIN2C, BLOC1S4, EI24, GM2A, NLGN2, CACNA1A, NRXN1, PAFAH1B1, APLP2, FOXS1, SHANK1, POU4F2, PDE8B, GPR88, ALDH1A3, NBN, SLC1A3, NEFL, CLN3, GIGYF2, NKX6-2, MYH10, BCR, ABL2,
ABL1, AARS1, APP, IGDCC3, HEXB, JPH4, CNTNAP1, ADCY5, RBFOX1, RAC3, ATP2B2, CLN8, GAA, TNR, DLG4, JPH3, NR4A3, POU4F3, RBFOX2, CAMK2B, CLIC5, ABR, HMX3, TPP1

Set: neuromuscular process controlling balance
Any process that an organism uses to control its balance, the orientation of the organism (or the head of the organism) in relation to the source of gravity. In humans and animals, balance is perceived through visual cues, the labyrinth system of the inner ears and information from skin pressure receptors and muscle and joint receptors. (Gene Ontology, GO_0050885)
Link: http://amigo.geneontology.org/amigo/term/GO:0050885
